# mesodermal-endodermal cell signaling

Organism: Macaca mulatta
Source: Gene Ontology annotations
Aspect: biological process
Evidence codes: ISS sequence or structural similarity

Any process that mediates the transfer of information from mesodermal cells to endodermal cells.

Genes annotated directly (1):
- HMGA2 (high mobility group AT-hook 2): involved in, ISS

Identifier: GO:0003131
Synonyms: mesodermal-endodermal cell signalling
Parent terms: is a cell-cell signaling
